Organism: Homo sapiens
Source: Alliance of Genome Resources disease annotations
Evidence codes: IAGP association of genotype and phenotype

Associated genes (1):
- GJC2 (gap junction protein gamma 2): implicated, IAGP PMID:19056803; IAGP

Disease: hereditary spastic paraplegia 44
A hereditary spastic paraplegia that has material basis in mutation in the GJC2 gene on chromosome 1q42.
Identifier: DOID:0110796
Synonyms: autosomal recessive spastic paraplegia 44; spastic paraplegia 44; SPG44
Parent terms: is a autosomal recessive disease; is a hereditary spastic paraplegia
